# ZNF716 (zinc finger protein 716)

Organism: Homo sapiens
Source: ChEA3 tissue library, liver
Content: genes co-expressed with the factor in samples of this tissue

Co-expressed genes (300):
RP11-2I17.1, RP11-124D2.7, NPFFR1, AC009967.3, RP11-382D8.5, ZNF99, IZUMO2, OR7D2, MRPS17P1, SLC24A2, AL049794.1, TERB1, CACNG8, CTD-2521M24.4, RP11-307A17.2, RP11-809N15.3, PTGES3L, RP11-24B13.2, RP3-499B10.3, CFAP107, MORN3, RP11-169L17.3, ZNF556, OPRD1, ZIM3,
CIBAR1P2, CFAP97D1, HMGB1P39, ZNF554, RBM22P2, HMGB1P8, AC073065.3, NANOG, AC016712.1, RP11-229P13.2, RP11-586D19.1, RP11-484L7.1, FTH1P4, ATP1A4, PPP5D1P, DRAXIN, RP11-77H9.1, ELOCP33, IGHVII-20-3, RP11-648O15.1, ZNF793, C2orf81, UQCRHL, AC010886.2, LRTOMT,
AL023875.1, RPS6KA5, CYP4F8, BNIP3P28, SLC24A4, PDZD7, AP006285.1, AP006285.2, ZNF726, DLEU1, SAG, FLJ42102, DUSP28, CTC-543D15.1, NOS1, KIR3DX1, AP5S1, BCAS4, C1orf167, ZNF713, PDCD6IPP2, ZIK1P1, PSPN, SLC52A1, DOCK8-AS1,
SPACA9, HTN3, RP11-570L14.1, KCNA7, KCNMB1, NEK5, AL354828.1, SLC35E3, KCNRG, HMGB1P20, RP4-701O16.5, OR1AB1P, CTRC, ZNF382, CTC-539A10.7, TDRD12, SLC36A2, YWHAQP5, TRMT10B, RSPH9, ADGRD2, CHST6, UBXN2A, RPS20P22, MTCO1P25,
AC074019.2, RP11-15G8.1, RP11-805L22.2, MARCKSL1P2, INGX, MYT1L, NUDT19, ZBTB8B, AC110926.4, ACTL11P, OPHN1, LINC03042, NAP1L1P3, TRIM13, WDR31, C16orf82, OR4A14P, RNFT2, CIROZ, HINFP, TCF23, RP1-34L19.1, TSLIG3C, WIPF2, HELB,
HNRNPA1P40, MGAT4C, AC139143.2, RP11-730A19.5, ASB18, LRRC36, CTB-167G5.6, SSBP2, TMC1, PLEKHA3, AP4S1, ACBD7, RP1-296G17.3, ST8SIA5, SLITRK5, ZNF665, DISP2, ACSBG1, CNTD1, CEP41, SPATA31A7, KRTAP9-6, ATP5MC1P7, RNF168, SPC25,
H3P36, MTND1P9, SLC7A14, ATAD3C, RP5-1000K24.2, LRRC57, EIF1P3, SPIB, MTCO3P13, CTD-2014B16.2, RP11-204C16.4, DNAAF6, P2RX5-TAX1BP3, C9orf85, FTH1P7, HPSE, ZNF506, RPL23AP38, CTD-2244C20.1, CFAP251, AC017083.2, LRRC74B, NOS2P3, RP11-270M14.1, STPG1,
FTH1P16, AC000367.1, SCYL3, PLD5, RP11-402K9.1, FFAR4, ZNF101, DDX25, RPL21P71, YWHAZP2, SLC9A4, C4orf36, ZBTB8A, SIDT1, CMB9-22P13.1, C2orf68, TAGLN2P1, NACA4P, SYT5, CCDC122, RP11-4M23.4, AK9, AC105339.1, TSPAN10, HAP1,
GRM6, NPAP1P3, RP3-399J4.1, FTH1P20, TSSC2, TRBV7-3, SEPTIN7P7, CHST12, OR7A17, ACTR3B, RP11-395M19.1, TMEM17, FAM227A, ZNF440, TMEM213, RPL23AP24, EFCAB5, RP11-339B9.1, POC1B, GYG2P1, C12orf76, RP11-294O2.1, RP13-130D24.1, AC017081.1, AC017081.3,
RPL5P18, ZNF347, FKBP1C, PCDHGA8, RP11-624J6.2, OLA1P3, FTH1P23, INSYN2A, SPINK9, DRC12, REXO1L1P, GSG1, AL590235.1, HMGN1P6, FTH1P3, NAP1L4P3, CSTL1, WBP2NL, ZNF876P, CA13, FTH1P8, HMGB1P9, HTN1, ZNG1C, ASB8,
RPL15P20, ZSWIM7, RP11-804M7.1, DRC8, MFSD1P1, PINLYP, SLC26A8, CFAP299, RPL31P33, GABARAPL2, IFITM9P, TMEM236, HMGB1P5, DEPDC4, GDF5-AS1, POU5F1B, RP11-266I3.1, PNLIPRP1, RPS6P20, PRR23C, RP1-22N22.1, SUN3, MCF2L2, RPL23AP8, TP53TG3E,
TBXA2R, ORC4, TADA2A, AL354828.2, SLA2, SLC19A4P, ZNF383, ZNF843, POTEH, PKMP2, GRK4, TEX9, SCGB1C2, AC097711.1, RP5-961K14.2, IGHVII-23-1, CYP2F1, RP11-193H5.7, DMC1, RNF222, MYCBPAP, CLEC12A, RP11-483G21.3, RP1-152L7.9, ATG10
